Organism: Canis lupus familiaris
Source: Gene Ontology annotations
Aspect: biological process
Evidence codes: IEA electronic annotation; ISS sequence or structural similarity

Genes annotated directly (1):
- GFI1 (growth factor independent 1 transcriptional repressor): involved in, ISS; IEA

Genes annotated directly: involved in, IEA (19):
SPOCK1, MYLIP, ACP4, SEMA3A, BAG5, SLIT2, ZNF365, DRAXIN, GAK, LPAR1, RTN4RL1, EPHA4, RIT2, STMN2, PTPRS, RTN4RL2, RAB29, WNT3A, APOE

Further genes annotated to more specific terms (19):
- BCL11A (BCL11 transcription factor A)
- CDKL3 (cyclin dependent kinase like 3)
- DIP2B (disco interacting protein 2 homolog B)
- EFNB3 (ephrin B3)
- EPHA7 (EPH receptor A7)
- GDI1 (GDP dissociation inhibitor 1)
- KIAA0319 (KIAA0319)
- KREMEN1 (kringle containing transmembrane protein 1)
- LRP4 (LDL receptor related protein 4)
- MAP2 (microtubule associated protein 2)
- MT-III (transcription initiation factor TFIID subunit 4)
- NGEF (neuronal guanine nucleotide exchange factor)
- NLGN1 (neuroligin 1)
- RTN4 (reticulon 4)
- SEMA3G (semaphorin 3G)
- THY1 (Thy-1 cell surface antigen)
- ULK1 (unc-51 like autophagy activating kinase 1)
- ULK2 (unc-51 like autophagy activating kinase 2)
- ZNF296 (zinc finger protein 296)

GO term: negative regulation of neuron projection development
Any process that decreases the rate, frequency or extent of neuron projection development. Neuron projection development is the process whose specific outcome is the progression of a neuron projection over time, from its formation to the mature structure. A neuron projection is any process extending from a neural cell, such as axons or dendrites (collectively called neurites).
Identifier: GO:0010977
Parent terms: is a regulation of neuron projection development; is a negative regulation of cell projection organization
Regulates: negatively regulates neuron projection development
Child terms with annotated genes: negative regulation of axonogenesis (13); negative regulation of dendritic spine morphogenesis (2); negative regulation of neuron projection regeneration (5); negative regulation of dendrite development (3)
